Organism: Canis lupus familiaris
Source: Gene Ontology annotations
Aspect: biological process
Evidence codes: IEA electronic annotation

Genes annotated directly (2):
- B3GALT2 (beta-1,3-galactosyltransferase 2): involved in, IEA
- B4GALT3 (beta-1,4-galactosyltransferase 3): involved in, IEA

Further genes annotated to more specific terms (4):
FA2H, GBA1, GBA2, UGCG

GO term: glucosylceramide metabolic process
The chemical reactions and pathways involving glucosylceramides, any compound formed by the replacement of the glycosidic hydroxyl group of a cyclic form of glucose by a ceramide group. They are neutral glycolipids containing equimolar amounts of fatty acid, glucose, and sphingosine or a sphingosine derivative.
Identifier: GO:0006678
Synonyms: glucosylceramide metabolism
Parent terms: is a glycosylceramide metabolic process
Child terms with annotated genes: glucosylceramide biosynthetic process (2); glucosylceramide catabolic process (2)
